membrane raft
Candidozyma auris, Gene Ontology annotations

Any of the small (10-200 nm), heterogeneous, highly dynamic, sterol- and sphingolipid-enriched membrane domains that compartmentalize cellular processes. Small rafts can sometimes be stabilized to form larger platforms through protein-protein and protein-lipid interactions.

Identifier: GO:0045121
Synonyms: lipid raft
Parent terms: is a membrane microdomain
Child terms with annotated genes: plasma membrane raft (2)
Aspect: cellular component
Evidence codes: IEA electronic annotation

Genes annotated directly (1):
- B9J08_003344: located in, IEA

Further genes annotated to more specific terms (2):
B9J08_002401 B9J08_005213
